bleb
Rattus norvegicus, Gene Ontology annotations

A cell extension caused by localized decoupling of the cytoskeleton from the plasma membrane and characterized by rapid formation, rounded shape, and scarcity of organelles within the protrusion. Blebs are formed during apoptosis and other cellular processes, including cell locomotion, cell division, and as a result of physical or chemical stresses.

Identifier: GO:0032059
Synonyms: plasma membrane bleb
Parent terms: is a plasma membrane bounded cell projection
Aspect: cellular component
Evidence codes: IDA direct assay; IEA electronic annotation; ISO sequence orthology

Genes annotated directly (7):
- Anln (anillin, actin binding protein): located in, IEA; ISO
- Anlnl1 (anillin, actin binding protein-like 1): located in, IEA
- P2rx7 (purinergic receptor P2X 7): located in, IDA PMID:12857854
- Panx1 (Pannexin 1): located in, IEA; ISO
- Ptprc (protein tyrosine phosphatase, receptor type, C): located in, IEA; ISO
- Rock1 (Rho-associated coiled-coil containing protein kinase 1): located in, IEA
- Tpm1 (tropomyosin 1): located in, ISO
